# L-rhamnonate dehydratase activity

Organism: Aspergillus nidulans FGSC A4
Source: Gene Ontology annotations
Aspect: molecular function
Evidence codes: IEA electronic annotation

Catalysis of the reaction: L-rhamnonate = 2-dehydro-3-deoxy-L-rhamnonate + H2O.

Genes annotated directly (1):
- ANIA_05672 (L-rhamnonate dehydratase): enables, IEA

Identifier: GO:0050032
Parent terms: is a hydro-lyase activity
